nucleotide biosynthetic process
Canis lupus familiaris, Gene Ontology annotations

The chemical reactions and pathways resulting in the formation of nucleotides, any nucleoside that is esterified with (ortho)phosphate or an oligophosphate at any hydroxyl group on the glycose moiety; may be mono-, di- or triphosphate; this definition includes cyclic-nucleotides (nucleoside cyclic phosphates).

Identifier: GO:0009165
Synonyms: nucleotide anabolism; nucleotide biosynthesis; nucleotide formation; nucleotide synthesis
Parent terms: is a nucleotide metabolic process; is a nucleoside phosphate biosynthetic process
Child terms with annotated genes: purine nucleotide biosynthetic process (167); pyrimidine nucleotide biosynthetic process (33); cyclic nucleotide biosynthetic process (24); ribonucleotide biosynthetic process (150); 2'-deoxyribonucleotide biosynthetic process (14); diadenosine polyphosphate biosynthetic process (2); pyridine nucleotide biosynthetic process (17); nucleotide salvage (23); flavin adenine dinucleotide biosynthetic process (1)
Aspect: biological process
Evidence codes: IEA electronic annotation

Genes annotated directly: involved in, IEA (10):
- A0A8I3NS85
- NMNAT1 (nicotinamide nucleotide adenylyltransferase 1)
- NMNAT2 (nicotinamide nucleotide adenylyltransferase 2)
- NMNAT3 (nicotinamide nucleotide adenylyltransferase 3)
- PNP (purine nucleoside phosphorylase)
- PRPS1 (phosphoribosyl pyrophosphate synthetase 1)
- PRPS1L1 (phosphoribosyl pyrophosphate synthetase 1 like 1)
- PRPS2 (phosphoribosyl pyrophosphate synthetase 2)
- PRPSAP1 (phosphoribosyl pyrophosphate synthetase associated protein 1)
- PRPSAP2 (phosphoribosyl pyrophosphate synthetase associated protein 2)

Further genes annotated to more specific terms (181):
SLC25A51, GUCY1A2, LOC482600, A0A8I3P208, LOC100685007, AFMID, A0A8I3MB71, DCK, ATIC, NPPB, A0A8I3NUP2, RFK, PAPSS1, ADCY10, A0A8I3S4V2, ATP5F1A, A0A8I3RYY3, NUDT2, DUT, A0A8I3N5P6, LOC102151128, A0A8I3RZX0, LOC102154372, KARS1, KYNU,
NADK, TYMS, A0A8I3NMI0, NME9, CAD, ADCY7, A0A8I3P9E7, LOC608048, STOML2, HPRT1, LOC119866701, GUCY2C, CTPS1, A0A8I3MA15, RRM2B, A0A8I3NQ83, COX11, AMPD3, TGFB1, ADSS1, NME7, SLC4A7, A0A8I3PI79, TK1, LOC102156885,
PPAT, HAAO, UCK2, TK2, A0A8I3NY31, LOC477518, NPPC, NME5, A0A8I3NB76, LOC100683222, AMPD1, ATP5PF, A0A8I3N0R2, AK3, LOC610725, A0A8I3NBQ2, IMPDH2, KMO, ATP5MC3, GARS1, ATP8, UMPS, A0A8I3PC93, A0A8I3PX73, AK4,
ASPDH, CDADC1, NAPRT, ATP5MC2, AK2, PAICS, RRM1, ATP5F1B, A0A8I3NGE7, A0A8I3Q3L5, ADSS2, ATP5PO, MTHFD1, A0A8I3PSY6, ADSL, AMPD2, GUCY1A1, LOC102157398, LOC102151856, GUCY2F, DHODH, A0A8I3PXG0, NPPA, GART, ATP5MG,
ATP5ME, A0A8I3RXW2, IDO2, LOC483943, ATP5F1E, LOC102156116, CMPK2, GUCY1B1, ATP5F1C, ADCY9, A0A8I3P3A2, DGUOK, A0A8I3Q3T4, A0A8I3QA49, ADCY5, AK1, A0A8I3S1H3, NAMPT, GUK1, ADCY6, APRT, UCK1, QPRT, GUCY2D, MIMS2,
A0A8I3PUD1, LOC119867101, A0A8I3SBB6, A0A8I3NNM6, A0A8I3Q3V2, ATP5MC1, A0A8I3P5G0, SHMT1, NPR1, ADCY3, ATP6, A0A8I3RTP7, LOC119872230, LOC100855425, A0A8I3NTN5, DTYMK, A0A8I3P7K9, ADA, A0A8I3N496, IDO1, ADK, NME2, LOC102155863, A0A8I3RZC5, E2RHH8,
A0A8I3PM93, A0A8I3RUV0, NADSYN1, PFAS, IMPDH1, A0A8I3PFP3, ADCY1, A0A8I3PYV1, ATP5F1D, A0A8I3NAZ1, A0A8I3NZZ6, A0A8I3NYX1, NME6, CTPS2, NME1, ADCY8, PRTFDC1, ADCY2, FLAD1, LOC102151342, RRM2, LOC102154486, NME4, NPR2, UCKL1,
PAPSS2, A0A8I3MKT0, ADCY4, CMPK1, GMPS, A0A8I3N318
